Organism: Mus musculus
Source: Gene Ontology annotations
Aspect: biological process
Evidence codes: IBA biological aspect of ancestor; IDA direct assay; IEA electronic annotation; IMP mutant phenotype; ISO sequence orthology; ISS sequence or structural similarity

Genes annotated directly (9):
- Wnt3a (WNT family member 3A): acts upstream of or within, IDA PMID:10893270
- Afdn (afadin, adherens junction formation factor): involved in, ISO
- Ptpru (protein tyrosine phosphatase receptor type U): involved in, IEA; ISO
- Tjp1 (tight junction protein 1): involved in, ISO
- Dennd6a (DENN domain containing 6A): involved in, ISS; IBA; IEA; ISO
- Smad7 (SMAD family member 7): involved in, IMP PMID:18593713; IEA; ISO
- Wnt5a (WNT family member 5A): acts upstream of or within, IDA PMID:10893270
- Adam19 (ADAM metallopeptidase domain 19): involved in, ISS; ISO
- Cttn (cortactin): involved in, ISO

GO term: positive regulation of cell-cell adhesion mediated by cadherin
Any process that activates or increases the frequency, rate or extent of cell-cell adhesion mediated by cadherin.
Identifier: GO:2000049
Parent terms: is a positive regulation of cell-cell adhesion; is a regulation of cell-cell adhesion mediated by cadherin
Regulates: positively regulates cell-cell adhesion mediated by cadherin
